microRNA set: positive regulation of collagen biosynthetic process
Species: Homo sapiens
Database: miEAA, miRPathDB GO Biological process mature

microRNAs (2):
hsa-miR-29b-3p, hsa-miR-106a-5p
